# Inflammation

Organism: Homo sapiens
Source: miEAA, MNDR precursor

microRNAs (553):
hsa-let-7a-1, hsa-let-7a-2, hsa-let-7a-3, hsa-let-7b, hsa-let-7c, hsa-let-7d, hsa-let-7e, hsa-let-7f-1, hsa-let-7f-2, hsa-let-7g, hsa-let-7i, hsa-mir-1-1, hsa-mir-1-2, hsa-mir-100, hsa-mir-101-1, hsa-mir-101-2, hsa-mir-103a-1, hsa-mir-103a-2, hsa-mir-103b-1, hsa-mir-103b-2, hsa-mir-105-1, hsa-mir-105-2, hsa-mir-106a, hsa-mir-106b, hsa-mir-107,
hsa-mir-10a, hsa-mir-10b, hsa-mir-1179, hsa-mir-1180, hsa-mir-1181, hsa-mir-1183, hsa-mir-1184-1, hsa-mir-1202, hsa-mir-1207, hsa-mir-122, hsa-mir-1224, hsa-mir-1227, hsa-mir-1228, hsa-mir-1229, hsa-mir-1231, hsa-mir-1233-1, hsa-mir-1233-2, hsa-mir-1234, hsa-mir-1236, hsa-mir-124-1, hsa-mir-124-2, hsa-mir-124-3, hsa-mir-1245a, hsa-mir-1245b, hsa-mir-1246,
hsa-mir-1247, hsa-mir-1249, hsa-mir-1256, hsa-mir-1258, hsa-mir-125a, hsa-mir-125b-1, hsa-mir-125b-2, hsa-mir-126, hsa-mir-1260a, hsa-mir-1266, hsa-mir-127, hsa-mir-1271, hsa-mir-1273c, hsa-mir-1275, hsa-mir-128-1, hsa-mir-128-2, hsa-mir-1285-1, hsa-mir-1285-2, hsa-mir-1286, hsa-mir-1287, hsa-mir-129-1, hsa-mir-129-2, hsa-mir-1290, hsa-mir-1293, hsa-mir-1296,
hsa-mir-1297, hsa-mir-1299, hsa-mir-1301, hsa-mir-1302-1, hsa-mir-1302-2, hsa-mir-1302-3, hsa-mir-1302-4, hsa-mir-1302-5, hsa-mir-1302-6, hsa-mir-1302-7, hsa-mir-1302-8, hsa-mir-1303, hsa-mir-1305, hsa-mir-130a, hsa-mir-130b, hsa-mir-132, hsa-mir-1322, hsa-mir-1323, hsa-mir-133a-1, hsa-mir-133a-2, hsa-mir-133b, hsa-mir-134, hsa-mir-135a-1, hsa-mir-135a-2, hsa-mir-135b,
hsa-mir-136, hsa-mir-137, hsa-mir-138-1, hsa-mir-138-2, hsa-mir-139, hsa-mir-140, hsa-mir-141, hsa-mir-142, hsa-mir-143, hsa-mir-144, hsa-mir-145, hsa-mir-1469, hsa-mir-146a, hsa-mir-146b, hsa-mir-1471, hsa-mir-147a, hsa-mir-147b, hsa-mir-148a, hsa-mir-148b, hsa-mir-149, hsa-mir-150, hsa-mir-151a, hsa-mir-151b, hsa-mir-152, hsa-mir-153-1,
hsa-mir-153-2, hsa-mir-154, hsa-mir-155, hsa-mir-15a, hsa-mir-15b, hsa-mir-16-1, hsa-mir-16-2, hsa-mir-17, hsa-mir-181a-1, hsa-mir-181a-2, hsa-mir-181b-1, hsa-mir-181b-2, hsa-mir-181c, hsa-mir-181d, hsa-mir-182, hsa-mir-1827, hsa-mir-183, hsa-mir-184, hsa-mir-185, hsa-mir-186, hsa-mir-187, hsa-mir-188, hsa-mir-18a, hsa-mir-18b, hsa-mir-1909,
hsa-mir-190a, hsa-mir-190b, hsa-mir-191, hsa-mir-1915, hsa-mir-192, hsa-mir-193a, hsa-mir-193b, hsa-mir-194-1, hsa-mir-194-2, hsa-mir-195, hsa-mir-196a-1, hsa-mir-196a-2, hsa-mir-196b, hsa-mir-197, hsa-mir-1972-1, hsa-mir-198, hsa-mir-199a-1, hsa-mir-199a-2, hsa-mir-199b, hsa-mir-19a, hsa-mir-19b-1, hsa-mir-19b-2, hsa-mir-200a, hsa-mir-200b, hsa-mir-200c,
hsa-mir-202, hsa-mir-203a, hsa-mir-204, hsa-mir-205, hsa-mir-206, hsa-mir-208a, hsa-mir-208b, hsa-mir-20a, hsa-mir-20b, hsa-mir-21, hsa-mir-210, hsa-mir-211, hsa-mir-2110, hsa-mir-212, hsa-mir-214, hsa-mir-215, hsa-mir-216a, hsa-mir-216b, hsa-mir-217, hsa-mir-218-1, hsa-mir-218-2, hsa-mir-219a-2, hsa-mir-22, hsa-mir-221, hsa-mir-222,
hsa-mir-223, hsa-mir-224, hsa-mir-2355, hsa-mir-23a, hsa-mir-23b, hsa-mir-24-1, hsa-mir-24-2, hsa-mir-25, hsa-mir-26a-1, hsa-mir-26a-2, hsa-mir-26b, hsa-mir-27a, hsa-mir-27b, hsa-mir-28, hsa-mir-2861, hsa-mir-296, hsa-mir-297, hsa-mir-298, hsa-mir-299, hsa-mir-29a, hsa-mir-29b-1, hsa-mir-29b-2, hsa-mir-29c, hsa-mir-300, hsa-mir-301a,
hsa-mir-301b, hsa-mir-302a, hsa-mir-302b, hsa-mir-302c, hsa-mir-302d, hsa-mir-302e, hsa-mir-302f, hsa-mir-30a, hsa-mir-30b, hsa-mir-30c-1, hsa-mir-30c-2, hsa-mir-30d, hsa-mir-30e, hsa-mir-31, hsa-mir-3130-1, hsa-mir-3130-2, hsa-mir-3148, hsa-mir-3151, hsa-mir-3163, hsa-mir-3179-1, hsa-mir-3179-2, hsa-mir-3179-3, hsa-mir-3186, hsa-mir-3196, hsa-mir-32,
hsa-mir-320a, hsa-mir-320b-1, hsa-mir-320b-2, hsa-mir-320c-1, hsa-mir-320c-2, hsa-mir-320d-1, hsa-mir-320d-2, hsa-mir-320e, hsa-mir-323a, hsa-mir-323b, hsa-mir-324, hsa-mir-325, hsa-mir-326, hsa-mir-328, hsa-mir-329-1, hsa-mir-329-2, hsa-mir-330, hsa-mir-331, hsa-mir-335, hsa-mir-337, hsa-mir-338, hsa-mir-339, hsa-mir-33a, hsa-mir-33b, hsa-mir-340,
hsa-mir-342, hsa-mir-345, hsa-mir-346, hsa-mir-34a, hsa-mir-34b, hsa-mir-34c, hsa-mir-361, hsa-mir-362, hsa-mir-363, hsa-mir-365a, hsa-mir-365b, hsa-mir-367, hsa-mir-369, hsa-mir-370, hsa-mir-371a, hsa-mir-372, hsa-mir-373, hsa-mir-374a, hsa-mir-374b, hsa-mir-376a-1, hsa-mir-376a-2, hsa-mir-376b, hsa-mir-376c, hsa-mir-377, hsa-mir-378a,
hsa-mir-378b, hsa-mir-378c, hsa-mir-378d-1, hsa-mir-378d-2, hsa-mir-378e, hsa-mir-378f, hsa-mir-378g, hsa-mir-378h, hsa-mir-378i, hsa-mir-379, hsa-mir-381, hsa-mir-382, hsa-mir-383, hsa-mir-384, hsa-mir-3940, hsa-mir-409, hsa-mir-410, hsa-mir-411, hsa-mir-421, hsa-mir-422a, hsa-mir-423, hsa-mir-424, hsa-mir-425, hsa-mir-4257, hsa-mir-429,
hsa-mir-4306, hsa-mir-431, hsa-mir-432, hsa-mir-433, hsa-mir-448, hsa-mir-449a, hsa-mir-449b, hsa-mir-449c, hsa-mir-450a-1, hsa-mir-450a-2, hsa-mir-450b, hsa-mir-451a, hsa-mir-451b, hsa-mir-452, hsa-mir-454, hsa-mir-455, hsa-mir-483, hsa-mir-484, hsa-mir-485, hsa-mir-486-1, hsa-mir-487a, hsa-mir-487b, hsa-mir-488, hsa-mir-489, hsa-mir-490,
hsa-mir-491, hsa-mir-492, hsa-mir-493, hsa-mir-494, hsa-mir-495, hsa-mir-497, hsa-mir-498, hsa-mir-499a, hsa-mir-499b, hsa-mir-500a, hsa-mir-500b, hsa-mir-501, hsa-mir-502, hsa-mir-503, hsa-mir-504, hsa-mir-505, hsa-mir-506, hsa-mir-507, hsa-mir-508, hsa-mir-509-1, hsa-mir-509-2, hsa-mir-509-3, hsa-mir-510, hsa-mir-511, hsa-mir-512-1,
hsa-mir-512-2, hsa-mir-513a-1, hsa-mir-513a-2, hsa-mir-513b, hsa-mir-513c, hsa-mir-514a-1, hsa-mir-514a-2, hsa-mir-514a-3, hsa-mir-515-1, hsa-mir-515-2, hsa-mir-516a-1, hsa-mir-516a-2, hsa-mir-516b-1, hsa-mir-516b-2, hsa-mir-517a, hsa-mir-517c, hsa-mir-518a-1, hsa-mir-518a-2, hsa-mir-518b, hsa-mir-518c, hsa-mir-518e, hsa-mir-518f, hsa-mir-519a-1, hsa-mir-519a-2, hsa-mir-519b,
hsa-mir-519c, hsa-mir-519d, hsa-mir-519e, hsa-mir-520a, hsa-mir-520b, hsa-mir-520c, hsa-mir-520d, hsa-mir-520e, hsa-mir-520f, hsa-mir-520g, hsa-mir-520h, hsa-mir-521-1, hsa-mir-521-2, hsa-mir-522, hsa-mir-523, hsa-mir-524, hsa-mir-525, hsa-mir-526a-1, hsa-mir-526a-2, hsa-mir-526b, hsa-mir-527, hsa-mir-532, hsa-mir-539, hsa-mir-542, hsa-mir-544a,
hsa-mir-544b, hsa-mir-545, hsa-mir-548a-1, hsa-mir-548a-2, hsa-mir-548a-3, hsa-mir-548b, hsa-mir-548c, hsa-mir-548d-1, hsa-mir-548d-2, hsa-mir-550a-1, hsa-mir-550a-2, hsa-mir-550a-3, hsa-mir-550b-1, hsa-mir-550b-2, hsa-mir-551a, hsa-mir-552, hsa-mir-557, hsa-mir-561, hsa-mir-564, hsa-mir-567, hsa-mir-569, hsa-mir-570, hsa-mir-571, hsa-mir-572, hsa-mir-574,
hsa-mir-575, hsa-mir-577, hsa-mir-579, hsa-mir-582, hsa-mir-583, hsa-mir-584, hsa-mir-589, hsa-mir-590, hsa-mir-591, hsa-mir-592, hsa-mir-593, hsa-mir-595, hsa-mir-596, hsa-mir-598, hsa-mir-599, hsa-mir-600, hsa-mir-601, hsa-mir-602, hsa-mir-603, hsa-mir-605, hsa-mir-608, hsa-mir-610, hsa-mir-611, hsa-mir-612, hsa-mir-614,
hsa-mir-615, hsa-mir-616, hsa-mir-617, hsa-mir-619, hsa-mir-621, hsa-mir-622, hsa-mir-624, hsa-mir-625, hsa-mir-627, hsa-mir-628, hsa-mir-629, hsa-mir-630, hsa-mir-632, hsa-mir-633, hsa-mir-635, hsa-mir-636, hsa-mir-637, hsa-mir-638, hsa-mir-640, hsa-mir-641, hsa-mir-642a, hsa-mir-642b, hsa-mir-646, hsa-mir-647, hsa-mir-648,
hsa-mir-650, hsa-mir-652, hsa-mir-654, hsa-mir-655, hsa-mir-657, hsa-mir-658, hsa-mir-659, hsa-mir-660, hsa-mir-661, hsa-mir-662, hsa-mir-663a, hsa-mir-663b, hsa-mir-664a, hsa-mir-668, hsa-mir-671, hsa-mir-675, hsa-mir-7-1, hsa-mir-7-2, hsa-mir-7-3, hsa-mir-708, hsa-mir-711, hsa-mir-718, hsa-mir-744, hsa-mir-758, hsa-mir-760,
hsa-mir-765, hsa-mir-766, hsa-mir-767, hsa-mir-769, hsa-mir-873, hsa-mir-874, hsa-mir-885, hsa-mir-9-1, hsa-mir-9-2, hsa-mir-9-3, hsa-mir-922, hsa-mir-92a-1, hsa-mir-92a-2, hsa-mir-92b, hsa-mir-93, hsa-mir-933, hsa-mir-935, hsa-mir-938, hsa-mir-941-1, hsa-mir-941-3, hsa-mir-941-4, hsa-mir-942, hsa-mir-944, hsa-mir-95, hsa-mir-96,
hsa-mir-98, hsa-mir-99a, hsa-mir-99b
